Gene list: K562-haematopoietic and lymphoid tissue
Species: Homo sapiens
Database: Enrichr library Achilles fitness
Set type: genes whose shRNA knockdown changes the fitness of a cancer cell line more than in other lines
Resource: http://www.broadinstitute.org/achilles

Fitness increased (139):
- ABCC13 (ATP binding cassette subfamily C member 13 (pseudogene))
- ABHD11 (abhydrolase domain containing 11)
- ACACA (acetyl-CoA carboxylase alpha)
- ACO1 (aconitase 1)
- ACTR3 (actin related protein 3)
- ADD1 (adducin 1)
- AGBL3 (AGBL carboxypeptidase 3)
- AHCTF1 (AT-hook containing transcription factor 1)
- ANKRD17 (ankyrin repeat domain 17)
- ANKRD20A9P (ankyrin repeat domain 20 family member A9, pseudogene)
- ANXA7 (annexin A7)
- AP1S3 (adaptor related protein complex 1 subunit sigma 3)
- ARHGAP24 (Rho GTPase activating protein 24)
- ARHGEF39 (Rho guanine nucleotide exchange factor 39)
- ATP5F1D (ATP synthase F1 subunit delta)
- ATP6V1G2-DDX39B (ATP6V1G2-DDX39B readthrough (NMD candidate))
- BMP7 (bone morphogenetic protein 7)
- BOLA3-DT (BOLA3 divergent transcript)
- CCR10 (C-C motif chemokine receptor 10)
- CD207 (CD207 molecule)
- CD47 (CD47 molecule)
- CEACAM22P (CEA cell adhesion molecule 22, pseudogene)
- CHRNB1 (cholinergic receptor nicotinic beta 1 subunit)
- CHRNB2 (cholinergic receptor nicotinic beta 2 subunit)
- CLCA2 (chloride channel accessory 2)
- CLSTN2 (calsyntenin 2)
- CRYBB1 (crystallin beta B1)
- CYP20A1 (cytochrome P450 family 20 subfamily A member 1)
- DCHS1 (dachsous cadherin-related 1)
- DDX39B (DExD-box helicase 39B)
- DGKE (diacylglycerol kinase epsilon)
- DHX15 (DEAH-box helicase 15)
- DIP2A (DIP2 acetate--CoA ligase A)
- EFHC1 (EF-hand domain containing 1)
- EIF2B3 (eukaryotic translation initiation factor 2B subunit gamma)
- EIF3I (eukaryotic translation initiation factor 3 subunit I)
- FER (FER tyrosine kinase)
- FGFR1 (fibroblast growth factor receptor 1)
- FNDC3B (fibronectin type III domain containing 3B)
- FRAS1 (Fraser extracellular matrix complex subunit 1)
- FZD8 (frizzled class receptor 8)
- GALNS (galactosamine (N-acetyl)-6-sulfatase)
- GEMIN2 (gem nuclear organelle associated protein 2)
- GJC1 (gap junction protein gamma 1)
- GNB1L (G protein subunit beta 1 like)
- GPR31 (G protein-coupled receptor 31)
- GRM6 (glutamate metabotropic receptor 6)
- GTF2H5 (general transcription factor IIH subunit 5)
- HEXD-IT1 (HEXD intronic transcript 1)
- HPR (haptoglobin-related protein)
- HRAS (HRas proto-oncogene, GTPase)
- HS6ST3 (heparan sulfate 6-O-sulfotransferase 3)
- HSD17B12 (hydroxysteroid 17-beta dehydrogenase 12)
- HUNK (hormonally up-regulated Neu-associated kinase)
- IL10RB (interleukin 10 receptor subunit beta)
- ITGA4 (integrin subunit alpha 4)
- ITGB4 (integrin subunit beta 4)
- ITPKA (inositol-trisphosphate 3-kinase A)
- LIG3 (DNA ligase 3)
- LIN52 (lin-52 DREAM MuvB core complex component)
- LOC390705 (protein phosphatase 2 regulatory subunit B''beta pseudogene)
- LRRC2 (leucine rich repeat containing 2)
- LRSAM1 (leucine rich repeat and sterile alpha motif containing 1)
- LSM7 (LSM7 homolog, U6 small nuclear RNA and mRNA degradation associated)
- MAN1A1 (mannosidase alpha class 1A member 1)
- MBD3 (methyl-CpG binding domain protein 3)
- MICA (MHC class I polypeptide-related sequence A)
- MTREX (Mtr4 exosome RNA helicase)
- MYL7 (myosin light chain 7)
- NAA10 (N-alpha-acetyltransferase 10, NatA catalytic subunit)
- NDC1 (NDC1 transmembrane nucleoporin)
- NDUFB7 (NADH:ubiquinone oxidoreductase subunit B7)
- NECTIN2 (nectin cell adhesion molecule 2)
- NUCB1 (nucleobindin 1)
- OIP5 (Opa interacting protein 5)
- OR56B1 (olfactory receptor family 56 subfamily B member 1)
- ORAI2 (ORAI calcium release-activated calcium modulator 2)
- OXSM (3-oxoacyl-ACP synthase, mitochondrial)
- PDCD1 (programmed cell death 1)
- PDLIM5 (PDZ and LIM domain 5)
- PI4KAP1 (phosphatidylinositol 4-kinase alpha pseudogene 1)
- PIGX (phosphatidylinositol glycan anchor biosynthesis class X)
- PLA2R1 (phospholipase A2 receptor 1)
- PLCH1 (phospholipase C eta 1)
- POLD1 (DNA polymerase delta 1, catalytic subunit)
- PPP2R3B (protein phosphatase 2 regulatory subunit B''beta)
- PRKAR2A (protein kinase cAMP-dependent type II regulatory subunit alpha)
- PRP4K (pre-mRNA processing factor kinase PRP4K)
- PRPF31 (pre-mRNA processing factor 31)
- PRR11 (proline rich 11)
- PRSS48 (serine protease 48)
- PSKH1 (protein serine kinase H1)
- PSMA4 (proteasome 20S subunit alpha 4)
- PXMP4 (peroxisomal membrane protein 4)
- QSOX1 (quiescin sulfhydryl oxidase 1)
- RAB29 (RAB29, member RAS oncogene family)
- RAB31 (RAB31, member RAS oncogene family)
- RAB33A (RAB33A, member RAS oncogene family)
- RAB3B (RAB3B, member RAS oncogene family)
- RASAL1 (RAS protein activator like 1)
- RBBP5 (RB binding protein 5, histone lysine methyltransferase complex subunit)
- RBMX (RNA binding motif protein X-linked)
- RBMXL1 (RBMX like 1)
- RNASEH2A (ribonuclease H2 subunit A)
- RPP25 (ribonuclease P/MRP subunit p25)
- RPS12 (ribosomal protein S12)
- S1PR5 (sphingosine-1-phosphate receptor 5)
- SEPTIN14 (septin 14)
- SLC10A3 (solute carrier family 10 member 3)
- SLC14A1 (solute carrier family 14 member 1 (Kidd blood group))
- SLC23A1 (solute carrier family 23 member 1)
- SLC25A13 (solute carrier family 25 member 13)
- SLC37A1 (solute carrier family 37 member 1)
- SOS2 (SOS Ras/Rho guanine nucleotide exchange factor 2)
- SPN (sialophorin)
- SRI (sorcin)
- SULT1C4 (sulfotransferase family 1C member 4)
- TBX3 (T-box transcription factor 3)
- TIGAR (TP53 induced glycolysis regulatory phosphatase)
- TIPE1 (TNF alpha induced protein 8 like 1)
- TK1 (thymidine kinase 1)
- TMPRSS11B (transmembrane serine protease 11B)
- TNFRSF9 (TNF receptor superfamily member 9)
- TNPO3 (transportin 3)
- TRAF3IP2 (TRAF3 interacting protein 2)
- TRIM33 (tripartite motif containing 33)
- TRIM68 (tripartite motif containing 68)
- TRIM7 (tripartite motif containing 7)
- TRMT9B (tRNA methyltransferase 9B (putative))
- VHL (von Hippel-Lindau tumor suppressor)
- YWHAQ (tyrosine 3-monooxygenase/tryptophan 5-monooxygenase activation protein theta)
- ZBTB8A (zinc finger and BTB domain containing 8A)
- ZFP14 (ZFP14 zinc finger protein)
- ZNF124 (zinc finger protein 124)
- ZNF500 (zinc finger protein 500)
- ZNF521 (zinc finger protein 521)
- ZNF738 (zinc finger protein 738)
- ZNF84 (zinc finger protein 84)
- ZNFX1 (zinc finger NFX1-type containing 1)

Fitness decreased (118):
- ABCB7 (ATP binding cassette subfamily B member 7)
- ABL1 (ABL proto-oncogene 1, non-receptor tyrosine kinase)
- ACO2 (aconitase 2)
- ACSL6 (acyl-CoA synthetase long chain family member 6)
- ADSL (adenylosuccinate lyase)
- AGAP2 (ArfGAP with GTPase domain, ankyrin repeat and PH domain 2)
- AHCYL1 (adenosylhomocysteinase like 1)
- AP2S1 (adaptor related protein complex 2 subunit sigma 1)
- AP3S1 (adaptor related protein complex 3 subunit sigma 1)
- AURKB (aurora kinase B)
- B3GNT2 (UDP-GlcNAc:betaGal beta-1,3-N-acetylglucosaminyltransferase 2)
- BCR (BCR activator of RhoGEF and GTPase)
- BPNT2 (3'(2'), 5'-bisphosphate nucleotidase 2)
- CAD (carbamoyl-phosphate synthetase 2, aspartate transcarbamylase, and dihydroorotase)
- CAMKV (CaM kinase like vesicle associated)
- CARS1 (cysteinyl-tRNA synthetase 1)
- CASP8AP2 (caspase 8 associated protein 2)
- CBLL2 (Cbl proto-oncogene like 2)
- CDH3 (cadherin 3)
- CHRNG (cholinergic receptor nicotinic gamma subunit)
- CLNS1A (chloride nucleotide-sensitive channel 1A)
- CRYBB2 (crystallin beta B2)
- CTNNBL1 (catenin beta like 1)
- DDX27 (DEAD-box helicase 27)
- DDX5 (DEAD-box helicase 5)
- DDX52 (DExD-box helicase 52)
- DDX6 (DEAD-box helicase 6)
- DEGS1 (delta 4-desaturase, sphingolipid 1)
- DLST (dihydrolipoamide S-succinyltransferase)
- DNM1P46 (dynamin 1 pseudogene 46)
- DYNLL1 (dynein light chain LC8-type 1)
- EIF4A1 (eukaryotic translation initiation factor 4A1)
- EIF4A3 (eukaryotic translation initiation factor 4A3)
- EIF5A (eukaryotic translation initiation factor 5A)
- EIF5AL1 (eukaryotic translation initiation factor 5A like 1)
- ELAC2 (elaC ribonuclease Z 2)
- EP300 (EP300 lysine acetyltransferase)
- EPB41 (erythrocyte membrane protein band 4.1)
- EZH2 (enhancer of zeste 2 polycomb repressive complex 2 subunit)
- FOXK1 (forkhead box K1)
- GMPR (guanosine monophosphate reductase)
- H2AB2 (H2A.B variant histone 2)
- HCAR1 (hydroxycarboxylic acid receptor 1)
- HNRNPH3 (heterogeneous nuclear ribonucleoprotein H3)
- HUWE1 (HECT, UBA and WWE domain containing E3 ubiquitin protein ligase 1)
- IFNA8 (interferon alpha 8)
- INPP5F (inositol polyphosphate-5-phosphatase F)
- INSM2 (INSM transcriptional repressor 2)
- KAT2A (lysine acetyltransferase 2A)
- KCNIP4 (potassium voltage-gated channel interacting protein 4)
- LEO1 (LEO1 component of Paf1/RNA polymerase II complex)
- LPA (lipoprotein(a))
- MAD1L1 (mitotic arrest deficient 1 like 1)
- MCHR1 (melanin concentrating hormone receptor 1)
- MED14 (mediator complex subunit 14)
- MED19 (mediator complex subunit 19)
- MLKL (mixed lineage kinase domain like pseudokinase)
- MRGPRF (MAS related GPR family member F)
- MRPL38 (mitochondrial ribosomal protein L38)
- MRPS28 (mitochondrial ribosomal protein S28)
- MTCH2 (mitochondrial carrier 2)
- MTHFD1 (methylenetetrahydrofolate dehydrogenase, cyclohydrolase and formyltetrahydrofolate synthetase 1)
- MTNR1B (melatonin receptor 1B)
- MYB (MYB proto-oncogene, transcription factor)
- MYBBP1A (MYB binding protein 1a)
- NCOR1 (nuclear receptor corepressor 1)
- NFKBIA (NFKB inhibitor alpha)
- NR5A1 (nuclear receptor subfamily 5 group A member 1)
- NRIP3 (nuclear receptor interacting protein 3)
- OGDH (oxoglutarate dehydrogenase)
- OIT3 (oncoprotein induced transcript 3)
- OR3A2 (olfactory receptor family 3 subfamily A member 2)
- OSGEP (O-sialoglycoprotein endopeptidase)
- PADI3 (peptidyl arginine deiminase 3)
- PBX2 (PBX homeobox 2)
- PCDH15 (protocadherin related 15)
- PCDHA4 (protocadherin alpha 4)
- PCDHB4 (protocadherin beta 4)
- PLA2G7 (phospholipase A2 group VII)
- PLPP4 (phospholipid phosphatase 4)
- PNPT1 (polyribonucleotide nucleotidyltransferase 1)
- POLRMT (RNA polymerase mitochondrial)
- POP5 (POP5 ribonuclease P/MRP subunit)
- PPP2R2A (protein phosphatase 2 regulatory subunit Balpha)
- PPP4R1 (protein phosphatase 4 regulatory subunit 1)
- PSIP1 (PC4 and SRSF1 interacting protein 1)
- PSMC1 (proteasome 26S subunit, ATPase 1)
- PSTPIP2 (proline-serine-threonine phosphatase interacting protein 2)
- PTPN1 (protein tyrosine phosphatase non-receptor type 1)
- PUF60 (poly(U) binding splicing factor 60)
- RAB19 (RAB19, member RAS oncogene family)
- RARS1 (arginyl-tRNA synthetase 1)
- RASD2 (RASD family member 2)
- RASGEF1C (RasGEF domain family member 1C)
- RBBP4 (RB binding protein 4, chromatin remodeling factor)
- REXO2 (RNA exonuclease 2)
- SCAP (SREBF chaperone)
- SCD (stearoyl-CoA desaturase)
- SMARCA4 (SWI/SNF related BAF chromatin remodeling complex subunit ATPase 4)
- SMARCB1 (SWI/SNF related BAF chromatin remodeling complex subunit B1)
- SMU1 (SMU1 DNA replication regulator and spliceosomal factor)
- SNAPC2 (small nuclear RNA activating complex polypeptide 2)
- SNRPB (small nuclear ribonucleoprotein polypeptides B and B1)
- SREBF1 (sterol regulatory element binding transcription factor 1)
- ST8SIA2 (ST8 alpha-N-acetyl-neuraminide alpha-2,8-sialyltransferase 2)
- SUZ12 (SUZ12 polycomb repressive complex 2 subunit)
- TCF3 (transcription factor 3)
- THADA (THADA armadillo repeat containing)
- TPO (thyroid peroxidase)
- TPST2 (tyrosylprotein sulfotransferase 2)
- TRIM27 (tripartite motif containing 27)
- UCK1 (uridine-cytidine kinase 1)
- UGP2 (UDP-glucose pyrophosphorylase 2)
- VPREB1 (V-set pre-B cell surrogate light chain 1)
- WBP11 (WW domain binding protein 11)
- YME1L1 (YME1 like 1 ATPase)
- ZEB2 (zinc finger E-box binding homeobox 2)
- ZMIZ1 (zinc finger MIZ-type containing 1)
